# MYO6

Organism: Homo sapiens
Source: miEAA, miRTarBase mature

microRNAs (44):
- hsa-miR-155-3p
- hsa-miR-3187-3p
- hsa-miR-4781-3p
- hsa-miR-6131
- hsa-miR-548ae-3p
- hsa-miR-197-3p
- hsa-miR-145-5p
- hsa-miR-335-5p
- hsa-miR-4731-3p
- hsa-miR-3692-3p
- hsa-miR-548j-3p
- hsa-miR-143-3p
- hsa-miR-4719
- hsa-miR-146b-5p
- hsa-miR-1264
- hsa-miR-548ac
- hsa-miR-4801
- hsa-miR-548am-3p
- hsa-miR-4716-5p
- hsa-miR-140-5p
- hsa-miR-588
- hsa-miR-92a-3p
- hsa-miR-548aq-3p
- hsa-miR-320a-3p
- hsa-miR-548bb-3p
- hsa-miR-548x-3p
- hsa-miR-4755-3p
- hsa-miR-548h-3p
- hsa-miR-146a-5p
- hsa-miR-548ah-3p
- hsa-miR-22-3p
- hsa-miR-548s
- hsa-miR-382-3p
- hsa-miR-6843-3p
- hsa-miR-155-5p
- hsa-miR-548aj-3p
- hsa-miR-4435
- hsa-miR-548z
- hsa-miR-548d-3p
- hsa-miR-6848-3p
- hsa-miR-140-3p
- hsa-miR-324-3p
- hsa-miR-4701-5p
- hsa-miR-3663-5p
